# potassium ion transmembrane transport

Organism: Homo sapiens
Source: Gene Ontology annotations
Aspect: biological process
Evidence codes: IBA biological aspect of ancestor; IDA direct assay; IEA electronic annotation; IGI genetic interaction; IMP mutant phenotype; ISS sequence or structural similarity; NAS non-traceable author statement

A process in which a potassium ion is transported from one side of a membrane to the other.

Genes annotated directly (66):
- ABCB8 (ATP binding cassette subfamily B member 8): involved in, IDA PMID:31435016
- ABCC8 (ATP binding cassette subfamily C member 8): involved in, NAS PMID:28842488
- ABCC9 (ATP binding cassette subfamily C member 9): involved in, IMP (part of response to ATP) PMID:24439875; NAS PMID:28842488; IBA; IEA
- ATP1A1 (ATPase Na+/K+ transporting subunit alpha 1): involved in, IGI with UniProtKB:P05027 PMID:18052210
- ATP1A2 (ATPase Na+/K+ transporting subunit alpha 2): involved in, IGI with UniProtKB:P05027 PMID:18052210; IGI with ATP1B1 (occurs in plasma membrane) PMID:18728015
- ATP1A4 (ATPase Na+/K+ transporting subunit alpha 4): involved in, IGI with ATP1B1, ATP1B3 (occurs in sperm) PMID:16861705; ISS (occurs in sperm; occurs in membrane raft)
- ATP1B3 (ATPase Na+/K+ transporting subunit beta 3): involved in, IGI with ATP1A4 (occurs in sperm) PMID:16861705
- CCDC51 (coiled-coil domain containing 51): involved in, IDA PMID:31435016; IEA
- HCN1 (hyperpolarization activated cyclic nucleotide gated potassium channel 1): involved in, IMP PMID:22748890; ISS; IBA; IEA
- HCN2 (hyperpolarization activated cyclic nucleotide gated potassium and sodium channel 2): involved in, IDA PMID:10228147; IMP PMID:22748890; IBA; IEA
- HCN3 (hyperpolarization activated cyclic nucleotide gated potassium channel 3): involved in, IDA PMID:16043489; IMP PMID:22748890; IBA; IEA
- HCN4 (hyperpolarization activated cyclic nucleotide gated potassium channel 4): involved in, IDA PMID:16407510; IMP PMID:22748890; IBA
- HPN (hepsin): involved in, ISS
- KCNA1 (potassium voltage-gated channel subfamily A member 1): involved in, IMP PMID:19912772; IBA; IEA
- KCNA2 (potassium voltage-gated channel subfamily A member 2): involved in, IMP PMID:19912772; ISS; IBA; IEA
- KCNA3 (potassium voltage-gated channel subfamily A member 3): involved in, IBA; IEA
- KCNA4 (potassium voltage-gated channel subfamily A member 4): involved in, IMP PMID:19912772; IDA PMID:8495559; IBA
- KCNA5 (potassium voltage-gated channel subfamily A member 5): involved in, IMP PMID:12021261; IDA PMID:12130714; IDA (part of atrial cardiac muscle cell action potential) PMID:18281375; IBA; 1 more
- KCNA6 (potassium voltage-gated channel subfamily A member 6): involved in, IDA PMID:2347305; IBA
- KCNAB1 (potassium voltage-gated channel subfamily A regulatory beta subunit 1): involved in, IMP PMID:10585425; IDA PMID:7890032; ISS
- KCNB1 (potassium voltage-gated channel subfamily B member 1): involved in, IDA PMID:19074135; IDA PMID:19223394; ISS; IBA; 1 more
- KCNB2 (potassium voltage-gated channel subfamily B member 2): involved in, ISS; IBA
- KCNC3 (potassium voltage-gated channel subfamily C member 3): involved in, IMP PMID:19953606; IMP PMID:21479265; IMP PMID:23734863; IMP PMID:25756792; 1 more
- KCND2 (potassium voltage-gated channel subfamily D member 2): involved in, IDA PMID:10551270; IDA PMID:11507158; IDA PMID:14623880; IDA PMID:14695263; 10 more
- KCND3 (potassium voltage-gated channel subfamily D member 3): involved in, IDA PMID:10200233; IDA PMID:21349352; IDA PMID:22457051; IDA PMID:9843794
- KCNE1 (potassium voltage-gated channel subfamily E regulatory subunit 1): involved in, IDA PMID:11299204; IDA PMID:8900283; IDA PMID:9354802; IEA
- KCNE2 (potassium voltage-gated channel subfamily E regulatory subunit 2): involved in, IDA PMID:10219239
- KCNH1 (potassium voltage-gated channel subfamily H member 1): involved in, IDA PMID:22732247; IDA PMID:27005320; IDA PMID:27325704; IBA
- KCNH2 (potassium voltage-gated channel subfamily H member 2): involved in, IDA PMID:11953308; IDA PMID:21063088; IDA PMID:7604285; IDA PMID:7736582; 3 more
- KCNJ10 (potassium inwardly rectifying channel subfamily J member 10): acts upstream of or within, IMP PMID:20651251
- KCNJ11 (potassium inwardly rectifying channel subfamily J member 11): involved in, NAS PMID:28842488
- KCNJ16 (potassium inwardly rectifying channel subfamily J member 16): acts upstream of or within, IGI with KCNJ10 PMID:20651251
- KCNJ2 (potassium inwardly rectifying channel subfamily J member 2): involved in, IDA PMID:12086641; IDA PMID:36149965
- KCNJ3 (potassium inwardly rectifying channel subfamily J member 3): involved in, NAS PMID:19703462
- KCNJ5 (potassium inwardly rectifying channel subfamily J member 5): involved in, NAS PMID:19703462
- KCNJ8 (potassium inwardly rectifying channel subfamily J member 8): involved in, NAS PMID:28842488
- KCNK1 (potassium two pore domain channel subfamily K member 1): involved in, IDA PMID:21653227; IDA PMID:22282804; IEA; IBA
- KCNK2 (potassium two pore domain channel subfamily K member 2): involved in, IEA; ISS; IBA
- KCNK4 (potassium two pore domain channel subfamily K member 4): involved in, IDA PMID:22282805; IEA; IBA
- KCNMA1 (potassium calcium-activated channel subfamily M alpha 1): involved in, IBA; IEA
- KCNN1 (potassium calcium-activated channel subfamily N member 1): involved in, IDA PMID:12382077; IBA
- KCNN2 (potassium calcium-activated channel subfamily N member 2): involved in, IDA PMID:12382077; IDA PMID:17110593; IDA PMID:24951510; IBA; 1 more
- KCNN3 (potassium calcium-activated channel subfamily N member 3): involved in, IDA PMID:12382077; IBA
- KCNN4 (potassium calcium-activated channel subfamily N member 4): involved in, IDA PMID:10026195; IDA PMID:10961988; IDA PMID:11425865; IDA PMID:15831468; 9 more
- KCNQ1 (potassium voltage-gated channel subfamily Q member 1): involved in, IDA PMID:11299204; IDA PMID:16002409; IDA PMID:16556866; IDA PMID:9354802; 1 more
- KCNQ2 (potassium voltage-gated channel subfamily Q member 2): involved in, IDA PMID:27564677; IDA PMID:9836639; IBA
- KCNQ3 (potassium voltage-gated channel subfamily Q member 3): involved in, IDA PMID:11159685; IDA PMID:27564677; IBA
- KCNQ5 (potassium voltage-gated channel subfamily Q member 5): involved in, IDA PMID:10787416; IDA PMID:11159685; IMP PMID:28669405; IBA
- KCNT1 (potassium sodium-activated channel subfamily T member 1): involved in, IDA PMID:37494189; IBA; IEA
- KCNU1 (potassium calcium-activated channel subfamily U member 1): involved in, IDA PMID:23129643; IBA; IEA
- LRRC26 (leucine rich repeat containing 26): involved in, IDA PMID:22547800; IEA
- LRRC38 (leucine rich repeat containing 38): involved in, IDA PMID:22547800; IEA
- LRRC52 (leucine rich repeat containing 52): involved in, IDA PMID:22547800; IEA
- LRRC55 (leucine rich repeat containing 55): involved in, IDA PMID:22547800
- NALCN (sodium leak channel, non-selective): involved in, ISS
- PKD2 (polycystin 2, transient receptor potential cation channel): involved in, IDA PMID:26269590; IMP PMID:27071085; ISS; IBA; 1 more
- PKD2L1 (polycystin 2 like 1, transient receptor potential cation channel): involved in, IDA PMID:10517637; IBA
- SLC12A4 (solute carrier family 12 member 4): involved in, ISS; IBA
- SLC12A5 (solute carrier family 12 member 5): involved in, IBA; IEA
- SLC12A6 (solute carrier family 12 member 6): involved in, IDA PMID:11551954; IDA (part of cell volume homeostasis) PMID:19665974; IBA
- SLC1A3 (solute carrier family 1 member 3): involved in, IDA PMID:20477940
- SLC24A1 (solute carrier family 24 member 1): involved in, IDA PMID:26631410
- SLC24A2 (solute carrier family 24 member 2): involved in, IDA PMID:26631410
- SLC24A3 (solute carrier family 24 member 3): involved in, IDA PMID:26631410
- SLC24A4 (solute carrier family 24 member 4): involved in, IDA PMID:26631410
- TMEM175 (transmembrane protein 175): involved in, IDA PMID:26317472; IDA PMID:28723891; IDA PMID:32228865; IEA

Genes annotated directly: involved in, IBA (37):
SLC12A2, SLC9C1, KCNH3, KCNS3, SLC9A5, KCNQ4, KCNF1, KCNH6, KCNS2, KCNT2, SLC9A3, KCNH8, KCNH7, SLC12A9, SLC9A2, KCNC4, SLC9A8, KCNA7, KCNG4, SLC9A7, KCND1, SLC9A1, SLC12A3, KCNV2, KCNG3,
KCNG1, KCNS1, SLC9C2, SLC12A8, SLC9A4, KCNH4, KCNG2, SLC12A1, KCNH5, KCNV1, SLC9A6, KCNA10

Genes annotated directly: involved in, IEA; IBA (13):
KCNK16, TMEM38B, KCNK10, KCNK6, KCNK7, KCNK3, KCNK17, TMEM38A, KCNK13, KCNK5, KCNK15, KCNK18, KCNK12

Genes annotated directly: involved in, IEA (23):
AQP1, CCT8L2, FXYD4, KCNAB2, KCNAB3, KCNE3, KCNIP2, KCNK9, KCNMB1, KCNMB2, KCNMB3, KCNMB4, MCOLN1, MCOLN3, P2RX7, SLC17A6, SLC17A7, SLC24A5, SLC9D1, SNAP25, TMEM43, TRPM5, WNK4

Genes annotated directly: involved in, ISS; IBA; IEA (4):
- KCNC1 (potassium voltage-gated channel subfamily C member 1)
- KCNC2 (potassium voltage-gated channel subfamily C member 2)
- SLC12A7 (solute carrier family 12 member 7)
- SLC9A9 (solute carrier family 9 member A9)

Complexes and other annotated entities (5):
- Inward rectifying potassium channel complex, Kir6.2-SUR2A: involved in, IMP (part of response to ATP) PMID:24439875
- I(KACh) inward rectifier potassium channel complex: involved in, NAS PMID:19703462
- Inward rectifier potassium channel 13 complex: involved in, IEA
- Kv4.2-KChIP2 channel complex: involved in, IEA
- Kv7.1 channel complex: involved in, IDA PMID:16556866

Further genes annotated to more specific terms (26):
- FXYD6 (FXYD domain containing ion transport regulator 6)
- KCNJ4 (potassium inwardly rectifying channel subfamily J member 4)
- KCNJ13 (potassium inwardly rectifying channel subfamily J member 13)
- KCNJ14 (potassium inwardly rectifying channel subfamily J member 14)
- LETM1 (leucine zipper and EF-hand containing transmembrane protein 1)
- ATP1A3 (ATPase Na+/K+ transporting subunit alpha 3)
- FXYD2 (FXYD domain containing ion transport regulator 2)
- ATP4B (ATPase H+/K+ transporting subunit beta)
- KCNJ6 (potassium inwardly rectifying channel subfamily J member 6)
- KCNJ1 (potassium inwardly rectifying channel subfamily J member 1)
- KCNJ18 (potassium inwardly rectifying channel subfamily J member 18)
- KCNE4 (potassium voltage-gated channel subfamily E regulatory subunit 4)
- ATP1B1 (ATPase Na+/K+ transporting subunit beta 1)
- KCNJ9 (potassium inwardly rectifying channel subfamily J member 9)
- KCNIP1 (potassium voltage-gated channel interacting protein 1)
- FXYD7 (FXYD domain containing ion transport regulator 7)
- ATP12A (ATPase H+/K+ transporting non-gastric alpha2 subunit)
- KCNJ15 (potassium inwardly rectifying channel subfamily J member 15)
- FXYD1 (FXYD domain containing ion transport regulator 1)
- GHITM (growth hormone inducible transmembrane protein)
- ATP1B2 (ATPase Na+/K+ transporting subunit beta 2)
- KCNE5 (potassium voltage-gated channel subfamily E regulatory subunit 5)
- ATP4A (ATPase H+/K+ transporting subunit alpha)
- FXYD3 (FXYD domain containing ion transport regulator 3)
- FXYD5 (FXYD domain containing ion transport regulator 5)
- KCNJ12 (potassium inwardly rectifying channel subfamily J member 12)

Identifier: GO:0071805
Synonyms: potassium ion membrane transport
Parent terms: is a potassium ion transport; is a monoatomic cation transmembrane transport
Child terms with annotated genes: potassium ion export across plasma membrane (15); mitochondrial potassium ion transmembrane transport (4); potassium ion import across plasma membrane (47)
